Compound: MESULERGINE
Species: Homo sapiens
Database: DGIdb

Targets (5):
- HTR2A (5-hydroxytryptamine receptor 2A): inhibitor; GuideToPharmacology
- HTR2B (5-hydroxytryptamine receptor 2B): inhibitor; GuideToPharmacology
- HTR2C (5-hydroxytryptamine receptor 2C): inhibitor; GuideToPharmacology
- HTR6 (5-hydroxytryptamine receptor 6): inhibitor; GuideToPharmacology
- HTR7 (5-hydroxytryptamine receptor 7): inhibitor; GuideToPharmacology
